Disease: nuclear type mitochondrial complex I deficiency 10
Species: Rattus norvegicus
Database: Rat Genome Database disease ontology annotations
Description: A nuclear type mitochondrial complex I deficiency that has material basis in homozygous or compound heterozygous mutation in the NDUFAF2 gene on chromosome 5q12.1.
Identifier: DOID:0112075
Synonyms: MC1DN10; NDUFAF2-RELATED DISORDER
Parent terms: is a autosomal recessive disease; is a nuclear type mitochondrial complex I deficiency
Evidence codes: ISO sequence orthology

Genes annotated directly (1):
- Ndufaf2 (NADH:ubiquinone oxidoreductase complex assembly factor 2): ISO from OMIM; ISO from ClinVar PMID:16200211
